Organism: Rattus norvegicus
Source: Rat Genome Database disease ontology annotations
Evidence codes: ISO sequence orthology

Genes annotated directly (1):
- Khdc3 (KH domain containing 3, subcortical maternal complex member): ISO from OMIM; ISO from ClinVar PMID:21885028

Disease: Hydatidiform Mole, Recurrent, 2
Identifier: DOID:9006297
Synonyms: HYDM2; KHDC3L-related condition
Parent terms: is a Hydatidiform Mole
